# GSK299115A

Organism: Homo sapiens
Source: Probes & Drugs

Targets (6):
- GRK5 (G protein-coupled receptor kinase 5): biochemical pActivity 4.1
- GRK2 (G protein-coupled receptor kinase 2): biochemical pActivity 5.5
- ROCK2 (Rho associated coiled-coil containing protein kinase 2): inhibitor; biochemical pActivity 6.85
- RPS6KB1 (ribosomal protein S6 kinase B1): biochemical pActivity 6.25
- RPS6KA1 (ribosomal protein S6 kinase A1): biochemical pActivity 6.21
- ROCK1 (Rho associated coiled-coil containing protein kinase 1): inhibitor; biochemical pActivity 6.95; cellular pActivity 8.1
